# T helper 2(Th2) cell, Brain, Glioma

Organism: Homo sapiens
Source: CellMarker 2.0
Tissue: Brain
Condition: Glioma

Marker genes (4):
- GATA3 (GATA binding protein 3): experiment (PMID 34267752)
- STAT6 (signal transducer and activator of transcription 6): experiment (PMID 34267752)
- IL13 (interleukin 13): experiment (PMID 34267752)
- STAT5A (signal transducer and activator of transcription 5A): experiment (PMID 34267752)

Cell Ontology: CL:0000546
Papers: EVA1C Is a Potential Prognostic Biomarker and Correlated With Immune Infiltration Levels in WHO Grade II/III Glioma. Frontiers in immunology 2021 (PMID 34267752)
